Organism: Xenopus laevis
Source: Alliance of Genome Resources disease annotations
Evidence codes: IEA electronic annotation

Associated genes (3):
- fas.S (Fas cell surface death receptor S homeolog): marker via orthology, IEA based on FAS (Hsa)
- faslg.L (Fas ligand L homeolog): marker via orthology, IEA based on FASLG (Hsa)
- faslg.S (Fas ligand S homeolog): marker via orthology, IEA based on FASLG (Hsa)

Disease: clonorchiasis
A parasitic helminthiasis infectious disease that involves parasitic infection of the bile ducts of the liver by Clonorchis sinensis. The symptoms include abdominal pain, nausea, diarrhea, and eosinophilia. In long-standing infections, cholangitis, cholelithiasis, pancreatitis, and cholangiocarcinoma can develop.
Identifier: DOID:13767
Synonyms: oriental liver fluke disease
Parent terms: is a liver disease; is a parasitic helminthiasis infectious disease
